Organism: Homo sapiens
Source: Harmonizome dataset GeneRIF Biological Term Annotations
Set type: biological term
Association: gene-biological term associations from literature-supported statements describing functions of genes
Measurement: association by literature curation

Genes (9):
- NUF2 (NUF2 component of NDC80 kinetochore complex)
- PPP1R12C (protein phosphatase 1 regulatory subunit 12C)
- MPRIP (myosin phosphatase Rho interacting protein)
- MSMB (microseminoprotein beta)
- RHOA (ras homolog family member A)
- NUAK2 (NUAK family kinase 2)
- MAPK8 (mitogen-activated protein kinase 8)
- HYAL2 (hyaluronidase 2)
- AGAP3 (ArfGAP with GTPase domain, ankyrin repeat and PH domain 3)

Gene set: mrip
